grin1
Homo sapiens, Harmonizome dataset GeneRIF Biological Term Annotations

glutamate receptor, ionotropic, N-methyl D-aspartate 1. The protein encoded by this gene is a critical subunit of N-methyl-D-aspartate receptors, members of the glutamate receptor channel superfamily which are heteromeric protein complexes with multiple subunits arranged to form a ligand-gated ion channel. These subunits play a key role in the plasticity of synapses, which is believed to underlie memory and learning. Cell-specific factors are thought to control expression of different isoforms, possibly contributing to the functional diversity of the subunits. Alternatively spliced transcript variants have been described. [provided by RefSeq, Jul 2008] (NCBI Entrez Gene Database, 2902)

Set type: biological term
Association: gene-biological term associations from literature-supported statements describing functions of genes
Measurement: association by literature curation

Genes (5):
- GRIN2A (glutamate ionotropic receptor NMDA type subunit 2A)
- GRIN2D (glutamate ionotropic receptor NMDA type subunit 2D)
- GRIN1 (glutamate ionotropic receptor NMDA type subunit 1)
- GRIA2 (glutamate ionotropic receptor AMPA type subunit 2)
- GRIN2B (glutamate ionotropic receptor NMDA type subunit 2B)
